# Theca cells and stroma, Ovary

Organism: Homo sapiens
Source: singleCellBase
Tissue: Ovary

Markers, PMID 31320652 (2):
- DCN (decorin)
- LUM (lumican)

Papers: Single-cell reconstruction of follicular remodeling in the Human adult ovary
